abnormal proximal convoluted tubule morphology
Rattus norvegicus, Rat Genome Database, Mammalian Phenotype annotations

any structural anomaly of the convoluted portion of the duct system of the nephron that extends from the renal glomerular capsule in the kidney cortex into the kidney medulla where it joins the loop of Henle; fluid entering the proximal convoluted tubule is reabsorbed into the peritubular capillaries, including approximately two-thirds of the filtered salt and water and all filtered organic solutes; the most distinctive characteristic of the proximal tubule is its brush border (or striated border), not found in the distal convoluted tubule

Identifier: MP:0004756
Synonyms: abnormal proximal kidney tubule; abnormal proximal renal tubule; abnormal proximal tubule
Parent terms: is a abnormal renal tubule morphology

Genes whose perturbation gives this phenotype (2):
- Ctns (cystinosin, lysosomal cystine transporter): PMID:35695380
- Gla (galactosidase, alpha): PMID:29979634
